RO0318044-001
Homo sapiens, Probes & Drugs

Targets (22):
- PRKCE (protein kinase C epsilon): biochemical pActivity 7.46
- PRKCG (protein kinase C gamma): biochemical pActivity 7.46
- PRKCH (protein kinase C eta): biochemical pActivity 7.46
- COX5A (cytochrome c oxidase subunit 5A): inhibitor; biochemical pActivity 6.03
- PKM (pyruvate kinase M1/2): inhibitor; biochemical pActivity 5.81
- PRKACA (protein kinase cAMP-activated catalytic subunit alpha): biochemical pActivity 4.92
- CAMK1G (calcium/calmodulin dependent protein kinase IG): inhibitor; biochemical pActivity 6.21
- PRKCA (protein kinase C alpha): inhibitor; biochemical pActivity 7.17
- TBK1 (TANK binding kinase 1): biochemical pActivity 5.71
- GSK3B (glycogen synthase kinase 3 beta): inhibitor; biochemical pActivity 6.58
- RPS6KA3 (ribosomal protein S6 kinase A3): inhibitor; biochemical pActivity 5.79
- NQO2 (N-ribosyldihydronicotinamide:quinone dehydrogenase 2): inhibitor; biochemical pActivity 5.88
- PRKCQ (protein kinase C theta): inhibitor; biochemical pActivity 6.15
- PDXK (pyridoxal kinase): inhibitor; biochemical pActivity 5.9
- RPS6KA6 (ribosomal protein S6 kinase A6): inhibitor; biochemical pActivity 7.24
- RPS6KB1 (ribosomal protein S6 kinase B1): inhibitor; biochemical pActivity 5.87
- GSK3A (glycogen synthase kinase 3 alpha): inhibitor; biochemical pActivity 6.95
- PRKCD (protein kinase C delta): inhibitor; biochemical pActivity 7.08
- IRAK4 (interleukin 1 receptor associated kinase 4): inhibitor; biochemical pActivity 5.76
- DCTPP1 (dCTP pyrophosphatase 1): inhibitor; biochemical pActivity 5.94
- PRKCB (protein kinase C beta): inhibitor; biochemical pActivity 6.81
- PRKCZ (protein kinase C zeta): biochemical pActivity 7.46
